Organism: Danio rerio
Source: Gene Ontology annotations
Aspect: biological process
Evidence codes: IBA biological aspect of ancestor

Genes annotated directly (2):
- lrata (lecithin retinol acyltransferase a): involved in, IBA
- si:dkey-30k22.5 (si:dkey-30k22.5): involved in, IBA

GO term: vitamin A metabolic process
The chemical reactions and pathways involving any of the vitamin A compounds, retinol, retinal (retinaldehyde) and retinoic acid, all of which are derivatives of beta-carotene.
Identifier: GO:0006776
Synonyms: vitamin A metabolism
Parent terms: is a retinoid metabolic process
